negative regulation of cAMP-dependent protein kinase activity (GO:2000480)
Mus musculus, miEAA, GO Annotations mature

microRNAs (1):
mmu-miR-133a-3p
